Organism: Rattus norvegicus
Source: Gene Ontology annotations
Aspect: cellular component
Evidence codes: IEA electronic annotation; ISO sequence orthology

Genes annotated directly (1):
- Acta2: located in, IEA; ISO

Genes annotated directly: located in, ISO (4):
- Myh11 (myosin heavy chain 11)
- Pecam1 (platelet and endothelial cell adhesion molecule 1)
- Ido1 (indoleamine 2,3-dioxygenase 1)
- Npnt (nephronectin)

GO term: smooth muscle contractile fiber
The contractile fiber of smooth muscle cells.
Identifier: GO:0030485
Parent terms: is a contractile muscle fiber
